# adulthood

Organism: Homo sapiens
Source: Harmonizome dataset GeneRIF Biological Term Annotations
Set type: biological term
Association: gene-biological term associations from literature-supported statements describing functions of genes
Measurement: association by literature curation

Genes (114):
- DLG4 (discs large MAGUK scaffold protein 4)
- COMT (catechol-O-methyltransferase)
- KCNJ11 (potassium inwardly rectifying channel subfamily J member 11)
- ARFGEF2 (ARF guanine nucleotide exchange factor 2)
- VGF (VGF nerve growth factor inducible)
- ICAM1 (intercellular adhesion molecule 1)
- PAX2 (paired box 2)
- ESR2 (estrogen receptor 2)
- ALDH2 (aldehyde dehydrogenase 2 family member)
- FANCL (FA complementation group L)
- SLC6A4 (solute carrier family 6 member 4)
- SCN1A (sodium voltage-gated channel alpha subunit 1)
- TLX1 (T cell leukemia homeobox 1)
- COL4A4 (collagen type IV alpha 4 chain)
- SELP (selectin P)
- DRD2 (dopamine receptor D2)
- FTO (FTO alpha-ketoglutarate dependent dioxygenase)
- NEU1 (neuraminidase 1)
- NR3C1P1 (nuclear receptor subfamily 3 group C member 1 pseudogene 1)
- PDE7A (phosphodiesterase 7A)
- ABCC8 (ATP binding cassette subfamily C member 8)
- LIPC (lipase C, hepatic type)
- TFAM (transcription factor A, mitochondrial)
- MAOA (monoamine oxidase A)
- NCAM1 (neural cell adhesion molecule 1)
- OPRM1 (opioid receptor mu 1)
- CXCL8 (C-X-C motif chemokine ligand 8)
- LEP (leptin)
- TOR1A (torsin family 1 member A)
- OXT (oxytocin/neurophysin I prepropeptide)
- GSS (glutathione synthetase)
- USF1 (upstream transcription factor 1)
- LEPR (leptin receptor)
- CNR1 (cannabinoid receptor 1)
- HTR1B (5-hydroxytryptamine receptor 1B)
- AKR1C3 (aldo-keto reductase family 1 member C3)
- CASR (calcium sensing receptor)
- GHRL (ghrelin and obestatin prepropeptide)
- INS (insulin)
- S100B (S100 calcium binding protein B)
- IGL (immunoglobulin lambda locus)
- SELE (selectin E)
- KLHL41 (kelch like family member 41)
- MC4R (melanocortin 4 receptor)
- TPH1 (tryptophan hydroxylase 1)
- IL7 (interleukin 7)
- GCK (glucokinase)
- VEGFA (vascular endothelial growth factor A)
- LYL1 (LYL1 basic helix-loop-helix family member)
- NLRP3 (NLR family pyrin domain containing 3)
- LIN28B (lin-28 RNA binding posttranscriptional regulator B)
- JAK2 (Janus kinase 2)
- BDNF (brain derived neurotrophic factor)
- GHR (growth hormone receptor)
- CFTR (CF transmembrane conductance regulator)
- WDR45 (WD repeat domain 45)
- ADORA1 (adenosine A1 receptor)
- OXTR (oxytocin receptor)
- HOXA4 (homeobox A4)
- PPARG (peroxisome proliferator activated receptor gamma)
- ACE (angiotensin I converting enzyme)
- ABCB4 (ATP binding cassette subfamily B member 4)
- ESR1 (estrogen receptor 1)
- DNMT3A (DNA methyltransferase 3 alpha)
- FLG (filaggrin)
- DRD4 (dopamine receptor D4)
- FADS2 (fatty acid desaturase 2)
- IGFALS (insulin like growth factor binding protein acid labile subunit)
- GRIN3A (glutamate ionotropic receptor NMDA type subunit 3A)
- APOA5 (apolipoprotein A5)
- PTGS2 (prostaglandin-endoperoxide synthase 2)
- PRODH (proline dehydrogenase 1)
- LCT (lactase)
- FAAH (fatty acid amide hydrolase)
- CHRNA5 (cholinergic receptor nicotinic alpha 5 subunit)
- EXT1 (exostosin glycosyltransferase 1)
- PHKG2 (phosphorylase kinase catalytic subunit gamma 2)
- SLC6A3 (solute carrier family 6 member 3)
- SHH (sonic hedgehog signaling molecule)
- TH (tyrosine hydroxylase)
- CREB1 (cAMP responsive element binding protein 1)
- KCNQ2 (potassium voltage-gated channel subfamily Q member 2)
- AGER (advanced glycosylation end-product specific receptor)
- CHRNA2 (cholinergic receptor nicotinic alpha 2 subunit)
- CHRNB3 (cholinergic receptor nicotinic beta 3 subunit)
- HDAC2 (histone deacetylase 2)
- DDC (dopa decarboxylase)
- POMC (proopiomelanocortin)
- GCDH (glutaryl-CoA dehydrogenase)
- PROX1 (prospero homeobox 1)
- APOE (apolipoprotein E)
- POU1F1 (POU class 1 homeobox 1)
- TNFRSF13B (TNF receptor superfamily member 13B)
- TP53 (tumor protein p53)
- CRHR1 (corticotropin releasing hormone receptor 1)
- HNF1B (HNF1 homeobox B)
- ABCB11 (ATP binding cassette subfamily B member 11)
- SMARCB1 (SWI/SNF related BAF chromatin remodeling complex subunit B1)
- IHH (Indian hedgehog signaling molecule)
- NPY (neuropeptide Y)
- NAPEPLD (N-acyl phosphatidylethanolamine phospholipase D)
- NAMPT (nicotinamide phosphoribosyltransferase)
- HTR2A (5-hydroxytryptamine receptor 2A)
- MBL2 (mannose binding lectin 2)
- GABRA2 (gamma-aminobutyric acid type A receptor subunit alpha2)
- ADRB2 (adrenoceptor beta 2)
- DAGLA (diacylglycerol lipase alpha)
- IL12B (interleukin 12B)
- ALPL (alkaline phosphatase, biomineralization associated)
- ENPP1 (ectonucleotide pyrophosphatase/phosphodiesterase 1)
- LPL (lipoprotein lipase)
- RHO (rhodopsin)
- TCF7L2 (transcription factor 7 like 2)
- FLT1 (fms related receptor tyrosine kinase 1)
